# interleukin-17 receptor activity

Organism: Homo sapiens
Source: Gene Ontology annotations
Aspect: molecular function
Evidence codes: IBA biological aspect of ancestor; IDA direct assay; IEA electronic annotation; NAS non-traceable author statement

Combining with any member of the interleukin-17 family of cytokines and transmitting the signal from one side of the membrane to the other to initiate a change in cell activity.

Genes annotated directly (2):
- IL17RA (interleukin 17 receptor A): enables, IDA (occurs in plasma membrane) PMID:27184415; IDA PMID:33723527; NAS PMID:9367539; IEA; 1 more
- IL17RC (interleukin 17 receptor C): enables, IDA PMID:17911633; IEA; IBA

Genes annotated directly: enables, IEA; IBA (4):
IL17REL, IL17RB, IL17RE, IL17RD

Complexes and other annotated entities (11):
- Interleukin-17A receptor-ligand complex: enables, NAS PMID:36260993
- Interleukin-17A-F complex: enables, NAS PMID:20383173
- Interleukin-17A-F receptor-ligand complex: enables, NAS PMID:20383173
- Interleukin-17B complex: enables, NAS PMID:28254169
- Interleukin-17B receptor-ligand complex: enables, NAS PMID:28254169
- Interleukin-17C complex: enables, NAS PMID:32174926
- Interleukin-17C receptor-ligand complex: enables, NAS PMID:32174926
- Interleukin-17F complex: enables, NAS PMID:20383173
- Interleukin-17F receptor-ligand complex: enables, NAS PMID:20383173
- Interleukin-25 complex: enables, NAS PMID:30738055
- Interleukin-25 receptor-ligand complex: enables, NAS PMID:30738055

Further genes annotated to more specific terms (2):
- IL6ST (interleukin 6 cytokine family signal transducer)
- IL27RA (interleukin 27 receptor subunit alpha)

Identifier: GO:0030368
Synonyms: IL-17 receptor activity; IL-17R
Parent terms: is a cytokine receptor activity
Child terms with annotated genes: interleukin-27 receptor activity (2)
